Aortic Valve Insufficiency
Homo sapiens, Enrichr library GeDiPNet 2023

Set type: genes associated with a disease
Resource: http://gedipnet.bicnirrh.res.in/

Genes (76):
CCNQ, KLRC4, ARF1, C12orf57, FLNA, SLC2A10, BUB1, ACTA2, COL1A2, FN1, NPPA, IL12A-AS1, MFAP5, CCR1, TLR4, BUB1B, MAP1B, PRKG1, TMTC3, TRIP13, UBAC2, TGFBR1, LOX, SKIC2, NEDD4L,
FSTL1, MEFV, CHST3, D2HGDH, COL1A1, YY1AP1, ATP6V1E1, ELN, IL12A, IDUA, SKIC3, PDSS1, MAPK1, NPPB, CEP57, CRKL, IL10, MYLK, CCN2, BCR, MYH11, ERMARD, TIMP1, C4A, HLA-B,
ARFGEF2, MAT2A, TGFB3, FAS, EHMT1, TGFBR2, IL23R, TAB2, BUB3, STAT4, SH2B1, NKX2-5, FOXE3, GATA5, PCGF2, SMAD3, SLC35A1, SMAD6, GNPTG, COL3A1, GNPTAB, TGFB1, ERAP1, FBN1, NOTCH1,
TGFB2
